# GTF2IRD2 (GTF2I repeat domain containing 2)

Organism: Homo sapiens
Source: ChEA3 tissue library, retina
Content: genes co-expressed with the factor in samples of this tissue

Co-expressed genes (300):
TBCK ABCB4 XKR4 ZBTB8B C12orf56 ZBTB8A AC024560.3 ATP6AP1L RP11-111M22.2 ZNF891 SMIM8 ZNF445 KIN CSMD2 NEK5 DRC8 ZNF37BP HEMK1 C2orf92 RPS6KA5 MTCYBP14 CCDC90B METTL6 VWA5B1 GTF2H5
CTD-2554C21.2 CEP43 MCPH1 RYR3 PDE10A POLR1HASP KCTD19 IRAK1BP1 ZNF619 ZNF346 MTHFD2L TMEM116 RFTN2 ZC3H8 GPALPP1 ZNF585A LRP2BP PXYLP1 UNC80 ZNF273 KLRG1 ZNF620 AP4S1 ARL10 EFHC1
FER LCN15 ZNF713 SLC25A34 SCRG1 LRRD1 GPR83 AC136289.1 HINFP GLP1R RP11-157L3.11 SFXN2 ZNF667 KANSL1L CLEC2D BCL2L14 FAM221A SEPTIN7P2 INTU DNAH10 AVIL CEP162 FER1L5 ZNF793 CCDC180
LHCGR CACNA1C LINS1 SLC5A9 HSD17B13 SAYSD1 ELMOD3 TVP23A PGBD2 ODF2L SUCLG2P4 DDHD1 ABHD18 MCM9 EIF2AP4 USP33 RP11-848G14.5 DNAH12 ZNF37A ZNF286B ERICH6B TMEM213 MYCBPAP EYA3 CACNA1A
CHRM5 SCML4 FIRRM KLF8 B4GALNT2 DUSP19 BIN2P1 TSEN2 IL5RA GPR26 HTR3B AK9 SHPRH SPRYD4 ZNF471 FFAR2 SLC35A5 CATIP TMPRSS12 LRIG2 CDH8 LHFPL5 LILRA2 UGT2A1 SPMIP5
RP11-484L7.2 ZNF506 TAMM41 ELAPOR1 CHMP1B2P ZNF19 RP11-551L14.4 PRDM14 RP11-568K15.1 USP17L11 GSTM2 PLG CFAP251 CSPG4P12 PDE3B ZNF429 ADAT2 ARHGEF38 PRRG3 ZC3H12D SLC14A2 FAM228B CYP4F30P NTRK3 C2orf81
ACBD7 ENPP7P8 TPTEP1 GPR141 AC138517.6 ALG9 SPINK9 CFAP74 ZNF493 GTF2IP12 IKZF3 SAMD3 TERF1 PCDHB1 MUC5B ASB4 F2RL3 KIAA1328 TMEM236 SNX20 RHD POU5F2 CIBAR2 LRCH3 ORC4
CFAP69 KPNA5 BMS1P1 TMEM78 ZNF546 RP11-15G8.1 TPTE2 ZDHHC15 CACNB4 VPS13B MPIG6B SPATA17 FGF13 MGAT4EP ZNF785 ANKRD20A4P PABPC1P11 AC007040.11 GABPB2 RP11-346I3.2 RPP14 CAPS CYLC2 ZNF439 RNF115
MGAT4C TMC2 TECRL SLC1A6 BCL2L15 CYB5R4 IZUMO1 SYCP1 TPH2 RP11-10O17.1 SCYL3 RPL23AP82 PINLYP RP11-421K23.1 IL12RB1 C5AR2 ST8SIA4 FBXW12 IGFL2 SHISAL2A KATNAL2 AC156455.2 RIPOR2 RP5-1198O20.5 ITK
CLLU1 GLYATL1P1 CATSPERB NUDT6 DELEC1 PPP5D1P RASEF RP11-507M3.1 CLEC3A PRAM1 TRIM4 TIGD1 XRCC2 ZBTB49 TRAPPC3L METTL21EP ASB3 TCEANC2 GOLGA2P11 LST1 FPGT-TNNI3K AFG1L RBM22P2 ZNF527 GRIN2B
NOPCHAP1 SCIMP CCDC162P EGFL8 NFX1 FAM180B RPAP2 KRT26 ITGAL ERVW-1 AP002962.1 LIN28A TEDDM1 NLRP8 ZKSCAN3 DNAH11 SIGLEC8 CACNA1D ZNF630 INSL6 TRPV3 GPR137C GALR1 PLA2G4D ACSBG1
AS3MT RP5-1000K24.2 FAM227A SLC35E3 DTWD1 CYP3A5 ALG11 C12orf76 SPP2 TRIM73 CORIN CTD-3088G3.8 GSTT4 ZNF383 NXNL2 NME7 DGKB RP11-444E17.6 CTD-2206N4.4 SCD5 STRC VTCN1 ZSCAN30 THAP6 RP11-504P24.3
